Organism: Escherichia coli K-12 MG1655
Source: iModulonDB, dataset precise1k
Method: independent component analysis of an RNA expression compendium
Expression variance explained: 0.21%

Member genes:
- thrB (b0003): homoserine kinase [Nucleotide transport and metabolism]
- thrC (b0004): threonine synthase [Amino acid transport and metabolism]
- yaaX (b0005): DUF2502 domain-containing protein YaaX [Function unknown]
- nadA (b0750): quinolinate synthase [Nucleotide transport and metabolism]
- pnuC (b0751): nicotinamide riboside transporter [Coenzyme transport and metabolism]
- nadB (b2574): L-aspartate oxidase [Coenzyme transport and metabolism]
- ilvM (b3769): acetolactate synthase II subunit IlvM [Amino acid transport and metabolism]
- ilvE (b3770): branched-chain-amino-acid aminotransferase [Amino acid transport and metabolism]
- ilvD (b3771): dihydroxy-acid dehydratase [Amino acid transport and metabolism]
- ilvA (b3772): threonine deaminase [Amino acid transport and metabolism]
- ilvG (b4488): acetolactate synthase II subunit IlvG, N-terminal fragment (pseudogene) [Coenzyme transport and metabolism]

iModulon: Leu/Val/Ile iModulon
Regulator: Lrp and IHF and Ile-tRNA and Leu-tRNA and Val-tRNA and ppGpp
Function: Branched-chain amino acid biosynthesis
Category: Uncharacterized
Overlap with the known regulon: precision 45%, recall 100%
